ZBTB3 (Homo sapiens): relations recorded in curated interaction databases

ZBTB3 interacts with ACOT9 (BioGRID) [PMID 33961781]; AHCYL1 (BioGRID) [PMID 33961781]; AHCYL2 (BioGRID) [PMID 33961781]; ANKRD2 (IntAct/BioGRID) [PMID 20211142]; AP1M1 (IntAct/BioGRID) [PMID 32296183]; AP2A1 (BioGRID) [PMID 33961781]; BAG3 (BioGRID) [PMID 23824909]; BIN1 (IntAct/BioGRID) [PMID 20211142]; DDX39A (BioGRID) [PMID 32393512]; EIF5B (IntAct/BioGRID) [PMID 20211142]; ELAVL1 (BioGRID) [PMID 19322201]; FBXL17 (BioGRID) [PMID 33961781]; FMR1 (BioGRID) [PMID 33961781]; FOXK2 (BioGRID) [PMID 33961781]; FOXM1 (IntAct/BioGRID) [PMID 20211142]; FXR1 (BioGRID) [PMID 33961781]; FXR2 (BioGRID) [PMID 33961781]; GATA4 (IntAct/BioGRID) [PMID 20211142]; GTF2A1L (IntAct/BioGRID) [PMID 20211142]; IKBKG (IntAct/BioGRID) [PMID 20211142]; IRF6 (IntAct/BioGRID) [PMID 20211142]; JADE2 (IntAct/BioGRID) [PMID 20211142]; KLHL21 (BioGRID) [PMID 33961781]; KLHL23 (BioGRID) [PMID 33961781]; KLHL28 (BioGRID) [PMID 33961781].
ZBTB3 interacts with LEF1 (IntAct/BioGRID) [PMID 20211142]; LMNB2 (IntAct/BioGRID) [PMID 30021884]; MYO15B (BioGRID) [PMID 32296183]; NHLRC2 (BioGRID) [PMID 33961781]; NR3C1 (IntAct/BioGRID) [PMID 20211142]; PKNOX1 (IntAct/BioGRID) [PMID 20211142]; PPARG (IntAct/BioGRID) [PMID 20211142]; PROX1 (IntAct/BioGRID) [PMID 20211142]; RBX1 (BioGRID) [PMID 35802537]; SKIL (BIND/IntAct/BioGRID/HPRD) [PMID 15231748]; SMAD3 (IntAct/BioGRID) [PMID 20211142]; SMYD1 (IntAct/BioGRID) [PMID 32296183]; SMYD2 (BioGRID) [PMID 33961781]; SNX1 (BioGRID) [PMID 33961781]; SNX5 (BioGRID) [PMID 33961781]; SNX6 (BioGRID) [PMID 33961781]; SPOP (BioGRID) [PMID 31911863]; SSX3 (IntAct/BioGRID) [PMID 20211142]; SUPT5H (IntAct/BioGRID) [PMID 20211142]; THRA (IntAct/BioGRID) [PMID 20211142]; TRAF7 (BioGRID) [PMID 33961781]; TRAPPC13 (BioGRID) [PMID 33961781]; VWA8 (BioGRID) [PMID 33961781]; WDCP (BioGRID) [PMID 33961781]; ZBTB18 (IntAct/BioGRID) [PMID 28514442, 33961781].
ZBTB3 interacts with ZBTB24 (BioGRID) [PMID 33961781]; ZBTB7C (BioGRID) [PMID 33961781]; ZMYM2 (IntAct/BioGRID) [PMID 20211142]; ZNF131 (BioGRID) [PMID 26841866, 33961781]; ZNF212 (BioGRID) [PMID 33961781]; ZNF556 (IntAct/BioGRID) [PMID 20211142]; ZYG11B (BioGRID) [PMID 33961781].